# cytoplasm protein quality control

Organism: Candida albicans SC5314
Source: Gene Ontology annotations
Aspect: biological process
Evidence codes: IEA electronic annotation

The chemical reactions and pathways resulting in the breakdown of misfolded proteins in the cytoplasm, which are either targeted to cytoplasmic proteasomes for degradation or protected by chaperones to shield thermosensitive proteins from degradation until conditions allow disaggregation and refolding.

Genes annotated directly (1):
- YDJ1 (type I HSP40 co-chaperone): acts upstream of or within, IEA

Further genes annotated to more specific terms (3):
YUH2, CAALFM_C600170CA, CAALFM_CR09750CA

Identifier: GO:0140455
Parent terms: is a protein quality control for misfolded or incompletely synthesized proteins
Child terms with annotated genes: cytoplasm protein quality control by the ubiquitin-proteasome system (3)
